# spermine transmembrane transport

Organism: Schizosaccharomyces pombe
Source: Gene Ontology annotations
Aspect: biological process
Evidence codes: IEA electronic annotation

The process in which spermine is transported across a membrane.

Genes annotated directly (1):
- SPOM_SPBC409.08 (spermine family transporter): involved in, IEA

Identifier: GO:1903710
Parent terms: is a spermine transport; is a polyamine transmembrane transport
